# membrane destabilizing activity

Organism: Xenopus tropicalis
Source: Gene Ontology annotations
Aspect: molecular function
Evidence codes: IBA biological aspect of ancestor

Binding to a membrane and increasing its permeability. This may lead to cell membrane lysis and cell content release.

Genes annotated directly (1):
- ninj1 (ninjurin 1): enables, IBA

Identifier: GO:0140912
Parent terms: is a molecular_function
